Organism: Danio rerio
Source: FishEnrichr library Phenotype GeneRIF Predicted zscore
Set type: genes predicted for the term from their co-expression with genes already linked to it

Genes (100):
adgrg6 ajuba alcamb amotl2a and1 and2 angptl2b arf1 atoh1a bhlha9 bms1 boc cdh2 cdon cdx4 cemip2 cers2b cmlc1 col18a1a col1a1a col4a5 col4a6 crabp2b cxcl12b dld
dlx3b dlx5a dtnba dusp6 ednraa efnb2b ephb4a ephb4b fbn3 fgf10a fgf3 fgfr1a fgfr2 foxc1a frem1b frem2a frem3 fzd2 fzd7a gas6 gata5 gata6 gli2a gli2b gpc4
gsc hes1 hes3 hey1 hmcn2 hspb7 igf2bp1 ism1 jam3b kremen1 lama5 lamb1a lfng lrrc39 msrb3 myf5 mylk3 nkx2.7 nog1 notch3 nppa otol1a pcdh18b pcsk5a plod1a
popdc2 ptch2 rbm24a rnf207b rock2a ror2 sec31a sfrp1a six1b slc17a8 smo snai1a sox21a sp9 sulf1 tbx20 tmc2a tnnt2a unc45b vangl2 vclb wls wnt5b yap1 ybx1

Gene list: pharyngeal arch 3
